pervasive developmental disorder
Mus musculus, Alliance of Genome Resources disease annotations

A developmental disorder of mental health that refers to a group of five disorders characterized by impairments in socialization and communication, as well as restricted interests and repetitive behaviors.

Identifier: DOID:0060040
Synonyms: pervasive child development disorders; pervasive development disorder; pervasive development disorders
Parent terms: is a developmental disorder of mental health; is a Neurodevelopmental Disorders
Child terms with annotated genes: autism spectrum disorder (311); congenital variant of Rett syndrome (1); Rett syndrome (5)
Further genes annotated only to more specific terms: 315
Evidence codes: IEA electronic annotation

Associated genes (2):
- Drd4 (dopamine receptor D4): marker via orthology, IEA based on DRD4 (Hsa)
- Drd5 (dopamine receptor D5): marker via orthology, IEA based on DRD5 (Hsa)
